Organism: Candida albicans SC5314
Source: Candida Genome Database phenotype annotations

Genes whose perturbation gives this phenotype (3):
- RAD52 (recombinase): overexpression, heterozygous diploid, classical genetics, increased UV-induced loss of heterozygosity (LOH) PMID:18026727
- SHM1 (glycine hydroxymethyltransferase): null, homozygous diploid, classical genetics, measured as mutation of URA3 as reporter PMID:39619432
- REV1: null, homozygous diploid, classical genetics, measured as mutation of URA3 as reporter PMID:39619432

Phenotype: mutation frequency: increased
The frequency with which mutations occur.
